# protein/peptide accumulation: decreased (part 4 of 4)

Organism: Saccharomyces cerevisiae S288C
Source: Saccharomyces Genome Database phenotype annotations

Abundance of a specified peptide/protein; production to a certain level.

Genes whose perturbation gives this phenotype, continued:
- IPK1: null, classical genetics PMID:16361226
- PIN4: null, systematic mutation set PMID:25721128
- MRS6: unspecified, classical genetics PMID:19776008
- CDC123 (cell proliferation protein CDC123): conditional, classical genetics, elevated temperature (37°C), non-permissive temperature results in the depletion of Gcd11p PMID:15319434; overexpression, classical genetics PMID:15319434; conditional, classical genetics, semi-permissive temperature (30°C), ratio of polysomes to monosomes is reduced PMID:23775072; 1 more
- RPN4: null, classical genetics PMID:16361226; null, classical genetics, decreased abundance of proteasome core particle (CP; Pre10p and all CP) and regulatory particle (RP; PMID:21931558; null, classical genetics, reduction in the levels of Blm10p in both young and aging cells relative to wt PMID:32861419
- PRP43: conditional, systematic mutation set, permissive temperature (23°C) PMID:25721128
- SAP155: null, systematic mutation set PMID:25721128
- CHS2: null, classical genetics, reduction in the levels of Spa2p, a cell polarization protein PMID:11839781; null, classical genetics, severe reduction in levels of Bud3p, a protein involved in assembly of the axial landmark PMID:11839781; null, classical genetics, severe reduction in levels of Bud4p, a protein involved in assembly of the axial landmark PMID:11839781
- CCL1: repressible, classical genetics, nitrogen starvation, substantial reduction in the levels of Atg29p PMID:26567215; repressible, classical genetics, nitrogen starvation, substantial reduction in the levels of Atg5p PMID:26567215
- TUB4: conditional, systematic mutation set, permissive temperature (23°C) PMID:25721128
- CYR1: conditional, classical genetics, phosphate starvation | permissive temperature (26°C), fail to derepress acid phosphatase after phosphate starvation PMID:2157625
- YME1: null, classical genetics, 16-fold decrease in abundance relative to wt PMID:36430179; null, classical genetics, 5-fold decrease in abundance relative to wt PMID:36430179; null, classical genetics, 7-fold decrease in abundance relative to wt PMID:36430179; 5 more
- ATP2 (F1F0 ATP synthase subunit beta): null, classical genetics, accumulation of Atp8p is also decreased PMID:19841266
- CSG2: null, classical genetics, steady-state levels reduced; ~ 40-60% PMID:22553352; null, classical genetics, nitrogen starvation, dramatic reduction in the levels of Aur1p in amino acid starved cells; suppressed by deletion of PMR PMID:37349354
- SNF1: null, classical genetics, reduction in cell wall components Gas5p, Mkc7p and Plb2p PMID:24486034; null, systematic mutation set, reduced expression of Arg8m, a synthetic Arg8p adapted to the mitochondrial genetic code and integra PMID:32904421; null, classical genetics, glucose-starvation, removal of the AMP-dependent Snf1p kinase prevents nucleus-vacuole junction formation and targeting  PMID:33472077
- MRP7: reduction of function, classical genetics, reduction in the mitochondrial steady-state levels of Cox1p PMID:36620885; reduction of function, classical genetics, reduction in the mitochondrial steady-state levels of respiratory chain complex IV PMID:36620885
- MIM2: null, classical genetics, levels of assembled TOM (translocase of outer membrane) complex are reduced PMID:22467864
- CDC34: conditional, classical genetics, permissive temperature (30°C) PMID:17028344
- TMA23: null, systematic mutation set PMID:25721128
- RRP14: repressible, classical genetics, polysome profile indicates a defect in biogenesis of the large ribosomal subunit PMID:19806183
- COQ1: null, classical genetics PMID:10760477
- VMA16: null, systematic mutation set, reduced expression of Arg8m, a synthetic Arg8p adapted to the mitochondrial genetic code and integra PMID:32904421
- BIT2: null, systematic mutation set, reduced expression of Arg8m, a synthetic Arg8p adapted to the mitochondrial genetic code and integra PMID:32904421
- MAF1: null, systematic mutation set, reduced expression of Arg8m, a synthetic Arg8p adapted to the mitochondrial genetic code and integra PMID:32904421
- PTC1: null, classical genetics, 50% reduction in the steady-state levels of Mmr1p PMID:22119524; null, classical genetics, total amount of Sch9p is decreased relative to wt PMID:37042757
- MRX8: null, classical genetics, De novo Cox1p synthesis reduced in mrx8-∆ cells PMID:34432493; reduction of function, classical genetics, De novo Cox1p synthesis reduced in mrx8-G145A,K146A,S147A cells PMID:34432493
- TOM40: conditional, classical genetics, permissive temperature (24°C), steady-state level of Mcp3p is strongly reduced in the mitochondria PMID:27226123
- PMT1: null, classical genetics, degradation enhanced PMID:21231968
- RIP1: null, classical genetics, mitochondrial expression of Cox2p is decreased PMID:29343425
- SSE1: overexpression, classical genetics, Observed decreased amounts of GFP-amyloid-beta42, but still observed aggregates. PMID:31962153
- SPT15: conditional, classical genetics, elevated temperature (37°C), decreased recruitment of RNA polymerase II to the RPS5 promoter PMID:12840001; conditional, systematic mutation set, permissive temperature (23°C) PMID:25721128
- MSS18: null, systematic mutation set PMID:25721128
- SPC1: null, classical genetics, reduced abundance of transmembrane (TM) proteins localized to the secretory pathway; Yro2p, Pmp3, Gs PMID:38630294; null, classical genetics, significantly reduced abundance of Mep2p, a multi-pass membrane protein with eleven predicted TM dom PMID:38630294; null, classical genetics, significantly reduced abundance of double-pass membrane proteins such as Sna3p and Pmp3p PMID:38630294; 1 more
- TAF12: conditional, classical genetics, elevated temperature (37°C), decreased recruitment of RNA polymerase II to the RPS5 promoter PMID:12840001; conditional, classical genetics, elevated temperature (37°C), decreased recruitment of TBP to the RPS5 promoter PMID:12840001
- SUI2: dominant negative, classical genetics, histidine starvation, general control depression response impaired PMID:1739968; unspecified, classical genetics, histidine starvation, general control depression response partially impaired PMID:1739968
- MSN5: null, classical genetics, Msn2p levels are reduced in msn5 mutant cells that block Msn2p nuclear export PMID:15502160
- VHR2: null, classical genetics, Tat2 protein levels slightly reduced PMID:31954176
- MFM1: null, systematic mutation set PMID:25721128
- BUD22 (Bud22p): null, classical genetics, polysome profile indicates a defect in biogenesis of the small ribosomal subunit PMID:19806183; null, classical genetics PMID:20498295; null, classical genetics, decreased levels of mature Ty1 Gag protein, while the unprocessed form accumulates PMID:20498295
- RSM7: null, systematic mutation set, reduced expression of Arg8m, a synthetic Arg8p adapted to the mitochondrial genetic code and integra PMID:32904421
- HSP42: null, classical genetics, Rpd3p protein levels are reproducibly lower in the null mutant relative to wt PMID:38615096
- TRM9: null, classical genetics PMID:18082610
- AUR1: repressible, classical genetics PMID:8668135
- CAT5: null, classical genetics PMID:10760477
- ECM1 (Ecm1p): repressible, classical genetics, accumulation of halfmer polysomes reflecting a subtle decrease in the quantity of free 60S subunits PMID:20348449
- ATG1: null, classical genetics, nitrogen starvation, increased degradation of Atg15p relative to wt, although vacuolar transport is unaffected PMID:37626866; null, classical genetics, nitrogen starvation, marked decrease in expression levels of Rgd1p mRNA at 0, 1, and 2 hrs under nitrogen starvation PMID:40365021; null, classical genetics, nitrogen starvation, marked decrease in expression levels of Whi5p at 0, 1, and 4 hrs under nitrogen starvation PMID:40365021
- UBP9: overexpression, classical genetics, decreased accumulation of Sgo1p PMID:30207830
- TRS65: null, classical genetics PMID:17475775
- TIM50: conditional, systematic mutation set, permissive temperature (23°C) PMID:25721128
- NOP19: repressible, classical genetics PMID:21941128
- AAR2: conditional, systematic mutation set, permissive temperature (23°C) PMID:25721128
- HCR1 (translation initiation factor eIF3 core subunit j): null, systematic mutation set PMID:25721128
- ROQ1 (Roq1p): overexpression, classical genetics, 25% reduction in the levels of ER (Pho8p and Caf20p), cytoplasmic (Ncs6p and Mum2p), nuclear (Srb7p  PMID:29861160; overexpression, classical genetics, increased degradation of folding-defective Pho8p fused to an ER-anchoring fragment of Rtn1p in the a PMID:29861160
- TOM70: null, classical genetics, 40% of wild-type import and assembly of Mpc3 into mitochondria PMID:31907035; null, classical genetics, 70% of wild-type import and assembly of Mpc2 into mitochondria PMID:31907035; null, classical genetics, age-dependent reduction in Atp25p levels relative to wt; rescued by caloric restriction PMID:35234609; 1 more
- RRP36: repressible, classical genetics, polysome profile indicates a defect in biogenesis of the small ribosomal subunit PMID:19806183
- MRT4: null, classical genetics, subtle decrease in the quantity of free 60S subunits, and accumulation of halfmer polysomes PMID:19797079
- AIM19: overexpression, classical genetics, decreased levels of mitochondrial proteins relative to wt due to reduced translation PMID:35779633
- ATP22: unspecified, classical genetics PMID:17110482
- RPB3: conditional, classical genetics, elevated temperature (38°C), RNA polymerase II core enzyme fails to assemble at 38 deg C PMID:2685562
- TOF2: null, classical genetics PMID:33742650
- HOS4: null, classical genetics, significant decrease in the production of heterologously expressed Aspergillus oryzae α-amylase in t PMID:35508267
- SGD1: repressible, classical genetics, polysome profile indicates a defect in biogenesis of the small ribosomal subunit PMID:19806183
- RPB10: conditional, classical genetics, elevated temperature (37°C) PMID:10085073
- BUR2: null, classical genetics, Pol II levels are 50-70% of wild-type PMID:25120264
- AGP1: null, systematic mutation set PMID:25721128
- SHE3: null, classical genetics, significant reduction in expression levels of Clb2p in the null mutant PMID:41298462
- QCR2: null, systematic mutation set PMID:25721128
- EAF7: null, systematic mutation set PMID:25721128
- YPL205C: null, systematic mutation set, reduced expression of Arg8m, a synthetic Arg8p adapted to the mitochondrial genetic code and integra PMID:32904421
- MRM1: null, systematic mutation set, reduced expression of Arg8m, a synthetic Arg8p adapted to the mitochondrial genetic code and integra PMID:32904421
- SDH6: null, classical genetics PMID:24954417
- LIA1: null, systematic mutation set PMID:25721128
- RPC10: conditional, classical genetics PMID:10531351
- BNI1: null, homozygous diploid, localization not detected PMID:11452010; null, classical genetics, alpha-factor PMID:12878605
- OPI3 (bifunctional phosphatidyl-N-methylethanolamine N-methyltransferase/phosphatidyl-N-dimethylethanolamine N-methyltransferase): null, systematic mutation set, reduced expression of Arg8m, a synthetic Arg8p adapted to the mitochondrial genetic code and integra PMID:32904421; null, classical genetics, cycloheximide chase, destabilization of the tail-anchored, single-pass, transmembrane protein, Sbh1p in the null mutant PMID:39071171
- INP53: null, classical genetics, decreased steady-state levels PMID:9265642; reduction of function, classical genetics, accelerated Kex2p turnover PMID:12686590
- PEX8: null, systematic mutation set, reduced expression of Arg8m, a synthetic Arg8p adapted to the mitochondrial genetic code and integra PMID:32904421
- GPB1: overexpression, classical genetics PMID:20160012
- MTC6: null, classical genetics, high pressure (25MPa), larger reduction in the level of Bap2p in the plasma membrane in cells exposed to high pressure than PMID:38621657; null, classical genetics, high pressure (25MPa), marked reduction (27% of original) in the levels of Tat2p in membrane extracts of cells cultured at  PMID:38918055
- RPL21B: null, systematic mutation set PMID:25721128
- MET30: conditional, systematic mutation set, permissive temperature (23°C) PMID:25721128
- RIA1: conditional, systematic mutation set, permissive temperature (23°C) PMID:25721128
- AFT1: null, classical genetics, iron-deficient, ~0.5 of wild-type expression; ~0.25 of wild-type in aft1Δixr1Δ mutant PMID:32147528
- MXR1: null, classical genetics PMID:20799725
- KIN28 (TFIIH complex serine/threonine-protein kinase subunit KIN28): repressible, classical genetics, nitrogen starvation, reduction in the levels of free Atg5p PMID:26567215; repressible, classical genetics, nitrogen starvation, substantial reduction in the levels of Atg29p PMID:26567215
- SHM2: null, classical genetics PMID:16361226; null, systematic mutation set PMID:25721128
- PIM1: null, systematic mutation set, reduced expression of Arg8m, a synthetic Arg8p adapted to the mitochondrial genetic code and integra PMID:32904421; overexpression, classical genetics, ~1.7-fold decrease in the abundance of Rpo41p in lysates from YPG grown cells using an estradiol-ind PMID:41533588; overexpression, classical genetics, ~2.0-fold decrease in the abundance of Mrx6p in lysates from YPG grown cells using an estradiol-indu PMID:41533588
- UBP14: null, classical genetics PMID:16361226; overexpression, classical genetics, decreased accumulation of Cik1p and Dbf4p PMID:30207830
- VPS74: null, classical genetics, steady-state levels reduced; ~ 40-60% PMID:22553352; null, classical genetics, steady state levels of Mnn4p are reduced to 55% of wt levels in YEPD and 24% in SD media, due to vac PMID:32673164
- MTG1: null, systematic mutation set, reduced expression of Arg8m, a synthetic Arg8p adapted to the mitochondrial genetic code and integra PMID:32904421
- RTT103: null, systematic mutation set, reduced expression of Arg8m, a synthetic Arg8p adapted to the mitochondrial genetic code and integra PMID:32904421
- HEM2: reduction of function, classical genetics, no detectable cytochrome aa3, and only traces of cytochromes b and c+c1 PMID:2178784
- MIY2: null, classical genetics, pheromone PMID:39798877
- FOB1: overexpression, classical genetics, Sir2p level reduced by ∼85% relative to wt cells PMID:36640349
- COQ5: null, classical genetics PMID:10760477
- MIC60: null, classical genetics, steady-state level of Aim13p is decreased by 50% PMID:21987634
- APL5: null, classical genetics, increased degradation of vacuole lumen mislocalized GFP-Vtc5, with accumulation of free GFP; similar PMID:34544285
- RET1: repressible, classical genetics, polysome profile indicates a defect in biogenesis of the large ribosomal subunit PMID:19806183
- ERB1: conditional, systematic mutation set, permissive temperature (23°C) PMID:25721128
- CBS2: overexpression, classical genetics, decreased accumulation of newly synthesized Cox1p PMID:35779633
- BCY1: null, classical genetics PMID:22419819; null, classical genetics, glucose-starvation, hyperactive PKA signaling prevents both nucleus-vacuole junction formation and targeting of Snd3p to PMID:33472077
- TIM10: conditional, classical genetics, elevated temperature (37°C) PMID:9430585; repressible, classical genetics PMID:17618651; conditional, classical genetics, Import and assembly of Mpc2 into mitochondria reduced at permissive temperature PMID:31907035; 2 more
- SNF4 (AMP-activated serine/threonine-protein kinase regulatory subunit SNF4): overexpression, classical genetics, Observed decrease in amount of and aggregates of GFP-amyloid-beta42 PMID:31962153; null, classical genetics, expression of Uip4p is attenuated in the null mutant and in a sip1-Δ sip2-Δ gal83-Δ triple mutant PMID:41757620
- PUB1: null, classical genetics, decreased abundance of the Gag major capsid protein of retrotranposon Ty1 virus-like particles PMID:20498295
- MAK10: null, classical genetics PMID:17541948
- RPL8A: null, systematic mutation set PMID:25721128
- PHO80: null, classical genetics PMID:12077337
- RAD6: null, classical genetics PMID:16361226; null, classical genetics, global or steady state levels of Rad6p are reduced relative to wt; GAL1 promoter shutoff suggests re PMID:36162503; reduction of function, classical genetics, global or steady state levels of Rad6p are reduced relative to wt; GAL1 promoter shutoff suggests re PMID:36162503
- HDA2: null, classical genetics PMID:22579291
- TTI2: conditional, classical genetics, permissive temperature (30°C) PMID:21552543; repressible, classical genetics, 2.5-fold reduction in Tor1p levels PMID:27172216; repressible, classical genetics, 8-fold reduction in Tra1p levels PMID:27172216; 1 more
- TPK2: overexpression, classical genetics, significant decrease in the expression of Ste12p relative to wt cells PMID:35835957
- AMA1: overexpression, homozygous diploid, cells induced for meiosis PMID:11114178
- VAC8: null, classical genetics, glucose-rich, reduction in the levels of Nvj1p in the absence of its main binding partner during growth in high-gl PMID:33472077
- MRS2: null, systematic mutation set PMID:25721128
- SLX5: overexpression, classical genetics, an extra copy of plasmid borne SLX5 results in a ~14-fold decreases the quantity of Htt aggregates i PMID:30279700; overexpression, classical genetics, an extra copy of plasmid borne SLX5 results in a ~3-fold decrease in the quantity of nuclear chromat PMID:30279700; null, classical genetics, chromatin immunoprecipitation, decrease in chromatin-associated ubiquitylated proteins at specific ubiquitin hotspots in the genome PMID:31015336
- PET130: conditional, classical genetics, permissive temperature (30°C), reduction in mitochondrial levels of cytochromes a and a3 at both permissive and restrictive tempera PMID:30759361; conditional, classical genetics, permissive temperature (30°C), reduction in mitochondrial levels of cytochromes c and c1 at both permissive and restrictive tempera PMID:30759361
- FMP30: overexpression, classical genetics, decreased levels of mitochondrial proteins relative to wt due to reduced translation PMID:35779633
- PMT2: null, classical genetics, degradation enhanced PMID:21231968
- DPC29: null, classical genetics, modest reduction in the mitochondrial steady-state levels of Cox1p PMID:36620885; null, classical genetics, reduction in steady-state levels of the ARG8m reporter protein when used to replace representative m PMID:36620885; null, classical genetics, reduction in steady-state levels of the mitochondrial recoded super folder (sfGFPm) PMID:36620885; 1 more
- CCR4: null, homozygous diploid, most cells lack a detectable signal, and remainder have a weak signal at the bud tip PMID:11452010
- RMP1: conditional, systematic mutation set, permissive temperature (23°C) PMID:25721128
- VPS24: null, systematic mutation set, reduced expression of Arg8m, a synthetic Arg8p adapted to the mitochondrial genetic code and integra PMID:32904421
- BTT1 (CCR4-NOT core subunit BTT1): null, classical genetics, slight decrease in levels of Egd1p PMID:16926149; null, classical genetics, slight decrease in levels of Egd2p PMID:16926149
- TAF13: conditional, classical genetics, elevated temperature (37°C), decreased recruitment of RNA polymerase II to the RPS5 promoter PMID:12840001; conditional, classical genetics, elevated temperature (37°C), decreased recruitment of TBP to the RPS5 promoter PMID:12840001
- TAF11 (TATA-binding protein-associated factor TAF11): conditional, classical genetics, elevated temperature (37°C), rapid reduction, with some reduction in levels of Taf6p, Taf12p, Spt15p and Sua7p (TFIIB) PMID:10521393; conditional, classical genetics, elevated temperature (37°C), decreased recruitment of RNA polymerase II to the RPS5 promoter PMID:12840001; conditional, classical genetics, elevated temperature (37°C), decreased recruitment of TBP to the RPS5 promoter PMID:12840001
- MRE11: null, homozygous diploid, 4 hours in meiosis PMID:15044957
- YTA7: null, systematic mutation set PMID:19683497
- TIF4631: null, classical genetics, reduced temperature (20°C), polysome profile indicates a defect in biogenesis of the large ribosomal subunit PMID:19806183
- EGD2: null, classical genetics, reduced levels of Egd1p PMID:16926149
- ECO1: repressible, classical genetics, Mcd1p completely lost from nucleus following Eco1p depletion PMID:23334284
- SEI1: null, classical genetics, levels of Pet10p, Ubx2p and Erg6p are reduced in the lipid droplet fraction PMID:24434579; null, classical genetics, total levels, and those in the lipid droplet fraction are reduced, as a result of decreased stabilit PMID:24434579; null, classical genetics, early stationary phase, reduction or absence of most lipid droplet proteins, including Osw5p, Pet10p, Tgl1p and Yeh1p PMID:26572621
- VMA9: null, systematic mutation set, reduced expression of Arg8m, a synthetic Arg8p adapted to the mitochondrial genetic code and integra PMID:32904421
- PET112: null, systematic mutation set, reduced expression of Arg8m, a synthetic Arg8p adapted to the mitochondrial genetic code and integra PMID:32904421
- MIS1: null, systematic mutation set, reduced expression of Arg8m, a synthetic Arg8p adapted to the mitochondrial genetic code and integra PMID:32904421
- COX17: null, classical genetics PMID:19703468
- GNP1: null, classical genetics, down-regulation of Are2p, a gene involved in ergosterol biosynthesis PMID:32845888; null, classical genetics, down-regulation of Cha1p, a subunit of glycine decarboxylase PMID:32845888; null, classical genetics, down-regulation of Erg11p, a gene involved in ergosterol biosynthesis PMID:32845888; 5 more
- IRA2: null, classical genetics PMID:26498530; null, systematic mutation set, reduced expression of Arg8m, a synthetic Arg8p adapted to the mitochondrial genetic code and integra PMID:32904421; null, homozygous diploid, glucose, reduced expression of Cat8p in glucose-grown cells PMID:33901283; 2 more
- SFM1 (protein-arginine N-methyltransferase SFM1): null, systematic mutation set, reduced expression of Arg8m, a synthetic Arg8p adapted to the mitochondrial genetic code and integra PMID:32904421
- BIM1: null, classical genetics, ChIP, substantial reduction in level of Mcd1p at the 2-micron plasmid STB locus as measured by ChIP PMID:28004422
- CYC2: null, systematic mutation set PMID:25721128
- ATP11: null, classical genetics, accumulation of Atp8p is also decreased PMID:19841266
- GAL10: null, systematic mutation set, reduced expression of Arg8m, a synthetic Arg8p adapted to the mitochondrial genetic code and integra PMID:32904421
- TIM18 (Tim18p): null, classical genetics PMID:10648604; null, systematic mutation set PMID:25721128
- SLG1: null, classical genetics, significant decrease in the production of heterologously expressed Aspergillus oryzae α-amylase in t PMID:35508267
- SPE2: null, systematic mutation set PMID:25721128
- SRP54: dominant negative, classical genetics, inactivation of SRP-dependent targeting decreases the abundance of Nvj1p PMID:33472077; dominant negative, classical genetics, inactivation of SRP-dependent targeting decreases the abundance of Tsc13p PMID:33472077
- SCH9: null, classical genetics, expression of Rps6a and Rps6b is decreased PMID:25767889; null, classical genetics, reduction in steady state levels; further decreased by deletion of aim25 PMID:27922823; conditional, classical genetics, YPD | synchronized by elutriation, reduction in Cln3p levels in elutriated G1 phase cells released into rich media; does not block grad PMID:34713806; 2 more
- RPL6B: null, systematic mutation set PMID:25721128
- BRO1: null, systematic mutation set, reduced expression of Arg8m, a synthetic Arg8p adapted to the mitochondrial genetic code and integra PMID:32904421
- HOF1: null, classical genetics PMID:16361226
- SLY41: null, systematic mutation set, reduced expression of Arg8m, a synthetic Arg8p adapted to the mitochondrial genetic code and integra PMID:32904421
- MRPL9: null, systematic mutation set, reduced expression of Arg8m, a synthetic Arg8p adapted to the mitochondrial genetic code and integra PMID:32904421
- IMG2: null, systematic mutation set, reduced expression of Arg8m, a synthetic Arg8p adapted to the mitochondrial genetic code and integra PMID:32904421
- RPS2: dominant negative, classical genetics, deficit of 40S relative to 60S subunits, indicating a defect in 40S subunit biogenesis PMID:31182640
- DID4: null, systematic mutation set, reduced expression of Arg8m, a synthetic Arg8p adapted to the mitochondrial genetic code and integra PMID:32904421
- ASF1: null, classical genetics PMID:18577595
- COQ2: null, classical genetics PMID:10760477
- UBP11: overexpression, classical genetics, decreased accumulation of Tye7p PMID:30207830; null, classical genetics, degradation of misfolded cytosolic QC substrate Ste6* is slightly faster than wt; 23% remaining comp PMID:32401766
- MRPS5: null, systematic mutation set, reduced expression of Arg8m, a synthetic Arg8p adapted to the mitochondrial genetic code and integra PMID:32904421
- XRN1: null, classical genetics, Wild type levels of recombinant viral RNA PMID:30899024
- CLN3: null, classical genetics, ~2-fold reduction in the levels of Hof1p, an SCFGrr1 target, in asynchronous, rapidly growing cells PMID:38231863; null, classical genetics, ~2-fold reduction in the levels of Ndd1p, an SCFGrr1 target, in asynchronous, rapidly growing cells PMID:38231863; null, classical genetics, alpha factor block release, reduced and delayed expression of Ndd1p, an SCFGrr1 target that is normally expressed just prior to  PMID:38231863; 1 more
- YVH1: null, classical genetics, reduction in 60S subunits, 80S monosomes with increase in free 40S subunits and half-mer polysomes,  PMID:19114459; null, classical genetics PMID:19797078
- FAS1: null, classical genetics, decreased stability PMID:1735446

Further genes annotated to more specific terms (44):
BRF1 SNF2 DBP7 RPS8A PRE2 MSN4 MMM1 MET17 CAB3 IRE1 DIM1 STT3 TOP2 CDC40 ECM32 RPS3 SMP3 UBA1 ADA2 NAM7 BRE1 CDC20 VPS1 RPL27B RCH1
YJL175W YOL050C SRB6 MBF1 NGG1 RFC4 SMC2 PUS2 SPT3 VPS51 DOT1 CDA2 SRO7 PRP16 AAT2 PAP1 PDR5 HMX1 SRV2

Child terms with annotated genes: protein/peptide accumulation: decreased (Calcofluor White) (1); protein/peptide accumulation: decreased (ethanol) (8); protein/peptide accumulation: decreased (methyl methanesulfonate) (34); protein/peptide accumulation: decreased (hydrogen peroxide) (11); protein/peptide accumulation: decreased (cycloheximide) (3); protein/peptide accumulation: decreased (2-hydroxypropanoic acid) (2); protein/peptide accumulation: decreased (glucitol) (1); protein/peptide accumulation: decreased (lithium chloride) (5); protein/peptide accumulation: decreased (glycerol) (1); protein/peptide accumulation: decreased (1,4-dithiothreitol) (1); protein/peptide accumulation: decreased ((S)-azetidine-2-carboxylic acid) (2); protein/peptide accumulation: decreased (nocodazole) (1); protein/peptide accumulation: decreased (sodium chloride) (3); protein/peptide accumulation: decreased (L-1,4-dithiothreitol) (1); protein/peptide accumulation: decreased (dimethyl diselenide) (2); protein/peptide accumulation: decreased (sirolimus) (2); protein/peptide accumulation: decreased (chlorpromazine) (1); protein/peptide accumulation: decreased (N-(3-oxododecanoyl)-L-homoserine lactone) (1); protein/peptide accumulation: decreased (oleic acid) (1); protein/peptide accumulation: decreased (patulin) (1); protein/peptide accumulation: decreased (bisphenol A) (1); protein/peptide accumulation: decreased (4-nitroquinoline N-oxide) (1); protein/peptide accumulation: decreased (amitrole) (1)
